Organism: Homo sapiens
Source: Harmonizome dataset DGIdb Drug Targets 2026
Set type: drug
Association: protein-drug associations by data aggregation and curation
Measurement: association by data aggregation

Genes (19):
CYP11A1, CYP17A1, CYP11B1, CYP11B2, SNCA, NR1H4, MPHOSPH8, HSP90AA1, CYP3A4, CBX1, CYP2C9, CYP2C19, CYP1A2, CYP2D6, BAZ2B, KDM4A, VDR, NFE2L2, EHMT2

Gene list: LEVOKETOCONAZOLE
Link: https://dgidb.org/results?searchType=drug&searchTerms=LEVOKETOCONAZOLE
